DNAH17
Homo sapiens, miEAA, miRTarBase mature

microRNAs (51):
hsa-miR-8072 hsa-miR-4658 hsa-miR-221-5p hsa-miR-1911-3p hsa-miR-4279 hsa-miR-1238-5p hsa-miR-3689b-3p hsa-miR-8081 hsa-miR-7106-5p hsa-miR-1910-5p hsa-miR-6780a-5p hsa-miR-4745-5p hsa-miR-4514 hsa-miR-3913-5p hsa-miR-149-3p hsa-miR-30c-2-3p hsa-miR-4481 hsa-miR-4645-5p hsa-miR-6799-5p hsa-miR-1910-3p hsa-miR-887-5p hsa-miR-3689c hsa-miR-4728-5p hsa-miR-17-3p hsa-miR-6511a-5p
hsa-miR-4758-5p hsa-miR-4733-3p hsa-miR-3122 hsa-miR-8073 hsa-miR-6779-5p hsa-miR-4467 hsa-miR-6089 hsa-miR-450a-1-3p hsa-miR-6785-5p hsa-miR-500a-5p hsa-miR-3960 hsa-miR-4767 hsa-miR-6513-5p hsa-miR-4673 hsa-miR-503-5p hsa-miR-30c-1-3p hsa-miR-1199-3p hsa-miR-1908-3p hsa-miR-1273h-5p hsa-miR-6883-5p hsa-miR-3689a-3p hsa-miR-4692 hsa-miR-30b-3p hsa-miR-2278 hsa-miR-6788-5p
hsa-miR-6790-5p
